Organism: Drosophila melanogaster
Source: TFLink, small- and large-scale evidence

Targets (2):
gw, Sox102F

Transcription factor: DmCg32006 (uncharacterized protein)
